GO0007191 adenylate cyclase activating dopamine receptor signaling pathway
Homo sapiens, miEAA, miRWalk GO mature

microRNAs (25):
- hsa-miR-589-3p
- hsa-miR-615-3p
- hsa-miR-331-3p
- hsa-miR-155-5p
- hsa-miR-1-3p
- hsa-miR-504-5p
- hsa-let-7a-5p
- hsa-miR-877-3p
- hsa-miR-99a-5p
- hsa-miR-106a-5p
- hsa-miR-26b-5p
- hsa-miR-423-5p
- hsa-miR-101-3p
- hsa-miR-30a-5p
- hsa-let-7d
- hsa-miR-18a-3p
- hsa-miR-335-5p
- hsa-let-7b-5p
- hsa-miR-16-5p
- hsa-miR-17-5p
- hsa-miR-103a-3p
- hsa-miR-320a-3p
- hsa-miR-320b
- hsa-miR-10a-5p
- hsa-miR-324-3p
